Organism: Rattus norvegicus
Source: Alliance of Genome Resources disease annotations
Evidence codes: IEA electronic annotation

Associated genes (1):
- Shq1 (SHQ1, H/ACA ribonucleoprotein assembly factor): implicated via orthology, IEA based on SHQ1 (Hsa)

Disease: dystonia 35, childhood-onset
A dystonia characterized by the onset of a dystonic movement disorder in the first year of life that has material basis in compound heterozygous mutation in the SHQ1 gene on chromosome 3p13.
Identifier: DOID:0060955
Synonyms: DYT35
Parent terms: is a autosomal recessive disease; is a dystonia
